Organism: Gallus gallus
Source: Gene Ontology annotations
Aspect: molecular function
Evidence codes: IBA biological aspect of ancestor; IEA electronic annotation

Genes annotated directly (4):
- CRYZ (crystallin zeta): enables, IEA
- TP53I3 (tumor protein p53 inducible protein 3): enables, IBA; IEA
- VAT1 (vesicle amine transport 1): enables, IEA
- VAT1L (vesicle amine transport 1 like): enables, IEA

GO term: quinone reductase (NADPH) activity
Catalysis of the reaction: 2 a quinone + NADPH + H+ = 2 a 1,4-benzosemiquinone + NADP+.
Identifier: GO:0003960
Synonyms: NADPH:quinone reductase activity
Parent terms: is a NADPH dehydrogenase activity; is a oxidoreductase activity, acting on NAD(P)H, quinone or similar compound as acceptor
